Phenotype: mutation frequency: decreased (ethyl methanesulfonate)
Species: Saccharomyces cerevisiae S288C
Database: Saccharomyces Genome Database phenotype annotations
Parent terms: is a mutation frequency: decreased

Genes whose perturbation gives this phenotype (3):
- RAD52 (recombinase RAD52): reduction of function, classical genetics PMID:17248715
- RAD6 (E2 ubiquitin-conjugating protein RAD6): reduction of function, classical genetics PMID:17248715
- RAD9 (chromatin-binding protein RAD9): reduction of function, classical genetics PMID:17248715
